Organism: Mus musculus
Source: Enrichr library MGI Mammalian Phenotype Level 4 2024
Set type: genes associated with a phenotype
Resource: http://www.informatics.jax.org/

Genes (40):
- Nfix (nuclear factor I/X)
- Sirt1 (sirtuin 1)
- Dlg5 (discs large MAGUK scaffold protein 5)
- Pura (purine rich element binding protein A)
- Igf2r (insulin-like growth factor 2 receptor)
- Ophn1 (oligophrenin 1)
- Ctnnb1 (catenin beta 1)
- Cux2 (cut-like homeobox 2)
- Tmem237 (transmembrane protein 237)
- Strada (STE20-related kinase adaptor alpha)
- Hmga2 (high mobility group AT-hook 2)
- Pik3r2 (phosphoinositide-3-kinase regulatory subunit 2)
- Bmp6 (bone morphogenetic protein 6)
- Csmd3 (CUB and Sushi multiple domains 3)
- Tph2 (tryptophan hydroxylase 2)
- Taok1 (TAO kinase 1)
- Kcna1 (potassium voltage-gated channel, shaker-related subfamily, member 1)
- Celsr1 (cadherin, EGF LAG seven-pass G-type receptor 1)
- Mark2 (MAP/microtubule affinity regulating kinase 2)
- Tbc1d7 (TBC1 domain family, member 7)
- Cfap91 (cilia and flagella associated protein 91)
- Trp53 (transformation related protein 53)
- Casp2 (caspase 2)
- GULOP
- Hepacam (hepatocyte cell adhesion molecule)
- Akt3 (Akt serine/threonine kinase 3)
- Spred2 (sprouty-related EVH1 domain containing 2)
- Pygo2 (pygopus 2)
- Ptgis (prostaglandin I2 (prostacyclin) synthase)
- Gpr85 (G protein-coupled receptor 85)
- Gnptg (N-acetylglucosamine-1-phosphotransferase, gamma subunit)
- Kif6 (kinesin family member 6)
- Slk (STE20-like kinase)
- Dennd1a (DENN domain containing 1A)
- Rab39b (RAB39B, member RAS oncogene family)
- Mc5r (melanocortin 5 receptor)
- Pten (phosphatase and tensin homolog)
- Rsph9 (radial spoke head 9 homolog (Chlamydomonas))
- Mlc1 (megalencephalic leukoencephalopathy with subcortical cysts 1 homolog (human))
- Magee2 (MAGE family member E2)

Gene list: Increased Brain Size MP:0005238
